gastritis
Homo sapiens, Rat Genome Database disease ontology annotations

A stomach disease that is an inflammation of the lining of the stomach.

Identifier: DOID:4029
Synonyms: Gastritides
Parent terms: is a gastroenteritis; is a stomach disease
Child terms with annotated genes: eosinophilic gastroenteritis (6); bacterial gastritis (6); alcoholic gastritis (5); gastric mucosal hypertrophy (1); atrophic gastritis (11)
Evidence codes: IAGP association of genotype and phenotype; IEP expression pattern; ISO sequence orthology

Genes annotated directly (21):
- AICDA (activation induced cytidine deaminase): ISO PMID:18716662
- AIRE (autoimmune regulator): IAGP from ClinVar PMID:25741868
- APOE (apolipoprotein E): IAGP from ClinVar PMID:25741868
- ARPC1B (actin related protein 2/3 complex subunit 1B): IAGP PMID:23292007
- CBLIF (cobalamin binding intrinsic factor): ISO PMID:1097299
- CCL2 (C-C motif chemokine ligand 2): treatment, ISO PMID:23892052
- CTLA4 (cytotoxic T-lymphocyte associated protein 4): IAGP from ClinVar PMID:25741868
- CXCL8 (C-X-C motif chemokine ligand 8): disease progression, IAGP PMID:20380014
- GSTM1 (glutathione S-transferase mu 1): IAGP PMID:15112335
- IL32 (interleukin 32): IEP PMID:22890997
- LAMA1 (laminin subunit alpha 1): IAGP from ClinVar PMID:25741868
- MIR155 (microRNA 155): IEP PMID:29250766
- NFASC (neurofascin): IAGP from ClinVar
- NFKBIA (NFKB inhibitor alpha): treatment, ISO PMID:25335260
- NOD2 (nucleotide binding oligomerization domain containing 2): IAGP PMID:20230816
- PTGS2 (prostaglandin-endoperoxide synthase 2): ISO PMID:18646190
- RNF43 (ring finger protein 43): exacerbates, ISO PMID:30884828
- SIN3A (SIN3 transcription regulator family member A): IAGP from ClinVar
- TNF (tumor necrosis factor): treatment, ISO PMID:25335260
- TRPA1 (transient receptor potential cation channel subfamily A member 1): ISO PMID:32764237
- TRPV1 (transient receptor potential cation channel subfamily V member 1): ISO PMID:32764237

Further genes annotated to more specific terms (22):
- AFG3L2 (AFG3 like matrix AAA peptidase subunit 2)
- ATP4B (ATPase H+/K+ transporting subunit beta)
- CCL26 (C-C motif chemokine ligand 26)
- FGFR2 (fibroblast growth factor receptor 2)
- GPX2 (glutathione peroxidase 2)
- GSR (glutathione-disulfide reductase)
- HLA-DQB1 (major histocompatibility complex, class II, DQ beta 1)
- HLA-DRB1 (major histocompatibility complex, class II, DR beta 1)
- IL1B (interleukin 1 beta)
- IL5 (interleukin 5)
- IL6 (interleukin 6)
- JAK2 (Janus kinase 2)
- MIR146A (microRNA 146a)
- MIR375 (microRNA 375)
- NFKB1 (nuclear factor kappa B subunit 1)
- NFKB2 (nuclear factor kappa B subunit 2)
- NOS2 (nitric oxide synthase 2)
- OSMR (oncostatin M receptor)
- PTH (parathyroid hormone)
- PTPN11 (protein tyrosine phosphatase non-receptor type 11)
- REL (REL proto-oncogene, NF-kB subunit)
- TREM1 (triggering receptor expressed on myeloid cells 1)
